# tarsal gland development

Organism: Mus musculus
Source: Gene Ontology annotations
Aspect: biological process
Evidence codes: IMP mutant phenotype

The process whose specific outcome is the progression of a tarsal gland over time, from its formation to the mature structure.

Genes annotated directly (2):
- Ash1l (ASH1 like histone lysine methyltransferase): acts upstream of or within, IMP PMID:26333994
- Scd1 (stearoyl-Coenzyme A desaturase 1): involved in, IMP PMID:10854228

Identifier: GO:1903699
Synonyms: gland of Meibom development; glandula tarsales development; Meibomian gland development
Parent terms: is a sebaceous gland development
